# UNC0638

Organism: Homo sapiens
Source: Probes & Drugs

Targets (11):
- SPIN1 (spindlin 1): biochemical pActivity 5.13; cellular pActivity 5.32
- HTR2A (5-hydroxytryptamine receptor 2A): biochemical pActivity 5.92
- EHMT1 (euchromatic histone lysine methyltransferase 1): inhibitor; biochemical pActivity 7.72; cellular pActivity 7.89
- KDM1A (lysine demethylase 1A): biochemical pActivity 6.75
- DNMT1 (DNA methyltransferase 1): biochemical pActivity 5.8
- CHRM2 (cholinergic receptor muscarinic 2): biochemical pActivity 6.29
- CHRM4 (cholinergic receptor muscarinic 4): biochemical pActivity 6.29
- ADRA2C (adrenoceptor alpha 2C): biochemical pActivity 6.4
- ADRA1A (adrenoceptor alpha 1A): biochemical pActivity 6.3
- CHRM1 (cholinergic receptor muscarinic 1): biochemical pActivity 6.43
- EHMT2 (euchromatic histone lysine methyltransferase 2): inhibitor; biochemical pActivity 8.17; cellular pActivity 7.16
